# cell cycle progression in G2 phase: decreased

Organism: Nakaseomyces glabratus CBS 138
Source: Candida Genome Database phenotype annotations

Progression of cells through the G2 phase or second gap phase of the mitotic cell cycle, the interval between the completion of DNA synthesis and the beginning of mitosis.

Genes whose perturbation gives this phenotype (1):
- KRE29 (Smc5-Smc6 complex subunit KRE29): null, haploid, classical genetics PMID:16775745
